Transcription factor: TCF3 (transcription factor 3)
Species: Homo sapiens
Database: ChEA3 tissue library, endocrine glands
Content: genes co-expressed with the factor in samples of this tissue

Co-expressed genes (300):
TRIM28, NELFB, UBTD1, U2AF2, SF3A2, EIF3B, PHC2, DRAP1, SCRIB, ADAM15, POLD1, RAB35, REXO4, CDK16, CIZ1, AGRN, RPUSD1, AIDA, PUF60, SF3A3, SZRD1, JPT2, ATAD3A, KIF7, KHSRP,
SH3GL1, AXIN1, ZNF598, SYMPK, VARS1, EMD, CHST14, DAZAP1, S100A3, VASP, CSK, HDGF, DVL1, ARHGAP23, RCC2, CLPTM1L, DNAAF5, EIF3D, UBALD2, GTF2F1, NACC1, CARM1, CPTP, GIT1, PFKP,
TMEM54, SLC2A4RG, TBL3, LSM14B, RAVER1, HRAS, MARVELD1, LRRC20, BOP1, PRKCSH, CSNK1G2, FBXL19, ARPC5L, FANCG, SMARCD1, TMEM250, TCF19, PPP6R1, FTSJ3, SHB, PTBP1, TUBB, SMAD3, GIPC1, PPM1G,
MGAT4B, ABL1, BCAR1, LRFN4, PKM, NONO, HGH1, TOR4A, PKN3, EIF3I, NUP188, CDC37, MCM3, UBE2M, IKBKG, S100A16, CAD, PIAS3, SDF4, PSMD3, GPSM1, MARK4, CENPB, ZNF668, CDC25B,
HNRNPL, EPHA2, S100A2, ADGRB2, PPP2R5D, NIBAN2, DAPK3, ADISSP, NDOR1, RP11-697E2.6, TPD52L2, ACTG1, CSPG5, ZNF865, SKI, GRINA, HNRNPAB, ZNF768, CHST10, OGFR, DEGS1, CAPZB, PPP1R18, STK24, LASP1,
VAV2, TOX2, TRAM2, TNIP2, SART1, NECTIN1, TAGLN2, LMNB1, DERL1, XAB2, G6PD, ATXN7L3, RPS2, TTYH3, CTDNEP1, TMEM183A, FTSJ1, MYO1C, VOPP1, SEC61A1, SNAPC4, SLC52A2, YKT6, TBC1D2, CCDC85B,
LMNB2, ERLIN1, TSPAN4, WDR5, SH3KBP1, SH2B2, CEP131, PRPF19, FOSL1, TRAF2, NCS1, MARS1, SSRP1, ANAPC2, SMARCA4, TMEM121, SLC35B2, FLNA, NOLC1, ZNF784, GPAA1, DCAF15, ARL8A, KLHL17, SPINDOC,
CTSZ, CNIH2, FXYD5, CHRAC1, ZBTB12, RPA1, NCAPD2, EMP3, RPLP0, CCT4, IPO4, ST6GALNAC4, S1PR5, GEMIN4, MAPKAPK2, NCSTN, C1QL1, ARHGAP39, LIG1, RAI14, RNPEP, SRRT, SURF4, PRRC2A, YTHDF1,
ACTN1, MACROH2A1, THOP1, LAMB3, AHCY, NOC2L, CAVIN1, AKT1, RRP9, BCL9L, POLRMT, KCTD5, H2AX, SQOR, SLC1A5, SLC35F2, UBQLN4, SF3B2, TAF5L, RASA3, TMEM92, ZNF777, PRPF6, LOXL2, RPL35,
ILF3, TICAM1, ZC3H3, ZNF787, CNTROB, PIP5K1C, SF3B4, ZDHHC18, CHTF18, MAPKAP1, FLII, UBE2E1, TFDP1, MCMBP, KIF22, RAD23B, CPSF1, PIGT, ELFN2, GNB2, SAPCD2, RAB5C, MAPK11, SHKBP1, CBX8,
EPS8L2, PTDSS1, TMED9, LPCAT1, BUD13, PFKL, RP11-805F19.4, MFSD12, SF1, AATF, SEMA4B, PPDPF, PHLDA2, SPRED2, DDX54, ALYREF, WDR1, IRAK1, PCDHGC3, ITGB5, DHX34, GJB2, GDF1, MUS81, TRAM1,
SAE1, CAPN15, ENO1, TUBB6, SMPD2, LFNG, PYGB, NSMAF, GALNT14, TGM2, EIF5A, CDC42EP2, SHC1, PCNA, SRPK1, FAM171A2, CCHCR1, CNOT3, B4GALT2, TSPO, RACGAP1, RPL8, ERCC2, LMNA, MGAT5B
